abnormal distribution of interpolar microtubule rescue during anaphase B
Schizosaccharomyces pombe, PomBase single-locus phenotype annotations

A cellular process phenotype observed during anaphase B in which the distribution of the positions of interpolar microtubule rescues is abnormal. The positions of interpolar microtubule rescues are where the transitions from shrinkage to growth occur.

Identifier: FYPO:0007975
Parent terms: is a abnormal microtubule rescue

Genes whose perturbation gives this phenotype (1):
- ase1 (antiparallel microtubule cross-linking factor Ase1): ase1delta (deletion, microscopy) PMID:35293864
